CIT
Homo sapiens, miEAA, miRTarBase mature

microRNAs (26):
- hsa-miR-106b-5p
- hsa-miR-1252-3p
- hsa-miR-154-5p
- hsa-miR-17-5p
- hsa-miR-192-5p
- hsa-miR-19a-3p
- hsa-miR-19b-3p
- hsa-miR-203a-3p
- hsa-miR-20a-5p
- hsa-miR-20b-5p
- hsa-miR-215-5p
- hsa-miR-29b-3p
- hsa-miR-3646
- hsa-miR-4480
- hsa-miR-4499
- hsa-miR-486-5p
- hsa-miR-5009-3p
- hsa-miR-519d-3p
- hsa-miR-607
- hsa-miR-6715b-3p
- hsa-miR-6835-3p
- hsa-miR-6854-3p
- hsa-miR-92a-3p
- hsa-miR-92b-3p
- hsa-miR-93-3p
- hsa-miR-93-5p
